Organism: Rattus norvegicus
Source: Alliance of Genome Resources disease annotations
Evidence codes: IEA electronic annotation

Associated genes (2):
- Apob (apolipoprotein B): implicated via orthology, IEA based on Apob (Mmu)
- Angptl3 (angiopoietin-like 3): implicated via orthology, IEA based on ANGPTL3 (Hsa)

Disease: familial hypobetalipoproteinemia 2
A hypobetalipoproteinemia that has material basis in homozygous or compound heterozygous mutation in the ANGPTL3 gene on chromosome 1p31.
Identifier: DOID:0111061
Synonyms: ANGPTL3-RELATED CONDITION; Fhbl2; Hypobetalipoproteinemia, familial, 2; HYPOLIPIDEMIA, FAMILIAL, COMBINED
Parent terms: is a hypobetalipoproteinemia
